GO term: chromosome localization
Species: Canis lupus familiaris
Database: Gene Ontology annotations
Description: Any process in which a chromosome is transported to, or maintained in, a specific location.
Identifier: GO:0050000
Synonyms: chromosome localisation; establishment and maintenance of chromosome localization; establishment and maintenance of chromosome position
Parent terms: is a organelle localization
Child terms with annotated genes: telomere localization (7); chromosome movement towards spindle pole (4); metaphase chromosome alignment (62); chromosome localization to nuclear envelope involved in homologous chromosome segregation (5); chromosome attachment to the nuclear envelope (6); microtubule plus-end directed mitotic chromosome migration (1)
Aspect: biological process
Evidence codes: IBA biological aspect of ancestor; ISS sequence or structural similarity

Genes annotated directly (2):
- BIRC5 (baculoviral IAP repeat containing 5): involved in, ISS
- NDEL1 (nudE neurodevelopment protein 1 like 1): involved in, IBA

Further genes annotated to more specific terms (73):
- KIF2B (kinesin family member 2B)
- CHMP4A (charged multivesicular body protein 4A)
- CHMP2B (charged multivesicular body protein 2B)
- NUF2 (NUF2 component of NDC80 kinetochore complex)
- MEIOC (meiosis specific with coiled-coil domain)
- CCDC66 (coiled-coil domain containing 66)
- MAP1S (microtubule associated protein 1S)
- RAB24 (RAB24, member RAS oncogene family)
- PIBF1 (progesterone immunomodulatory binding factor 1)
- CHMP7 (charged multivesicular body protein 7)
- XRCC4 (X-ray repair cross complementing 4)
- SGO1 (shugoshin 1)
- CENPF (centromere protein F)
- PSRC1 (proline and serine rich coiled-coil 1)
- CDCA5 (cell division cycle associated 5)
- LOC612779 (histone H3.3A-like)
- VPS4A (vacuolar protein sorting 4 homolog A)
- CHAMP1 (chromosome alignment maintaining phosphoprotein 1)
- ANKRD53 (ankyrin repeat domain 53)
- A0A8I3PE27
- NUP98 (nucleoporin 98 and 96 precursor)
- CHMP3 (charged multivesicular body protein 3)
- RAB11A (RAB11A, member RAS oncogene family)
- CHMP2A (charged multivesicular body protein 2A)
- SUN1 (Sad1 and UNC84 domain containing 1)
- TEX14 (testis expressed 14, intercellular bridge forming factor)
- CENPC (centromere protein C)
- SKA3 (spindle and kinetochore associated complex subunit 3)
- ABRAXAS2 (abraxas 2, BRISC complex subunit)
- FBXO47 (F-box protein 47)
- KATNB1 (katanin regulatory subunit B1)
- SPDL1 (spindle apparatus coiled-coil protein 1)
- KIF18B (kinesin family member 18B)
- ZNF207 (zinc finger protein 207)
- NUP160 (nucleoporin 160)
- LOC100687713 (BUB3-interacting and GLEBS motif-containing protein ZNF207)
- KASH5 (KASH domain containing 5)
- SPICE1 (spindle and centriole associated protein 1)
- SPC25 (SPC25 component of NDC80 kinetochore complex)
- TRAPPC12 (trafficking protein particle complex subunit 12)
- KIF18A (kinesin family member 18A)
- EML4 (EMAP like 4)
- ABRAXAS1 (abraxas 1, BRCA1 A complex subunit)
- KNL1 (kinetochore scaffold 1)
- KIFC1 (kinesin family member C1)
- KIF14 (kinesin family member 14)
- MAD1L1 (mitotic arrest deficient 1 like 1)
- KIF2C (kinesin family member 2C)
- NUP62 (nucleoporin 62)
- LMNA (lamin A/C)
- SACK1D (scaffolding CK1 anchoring protein D)
- ZW10 (zw10 kinetochore protein)
- CENPQ (centromere protein Q)
- A0A8I3NMS6
- LOC100684931
- CHMP1A (charged multivesicular body protein 1A)
- CEP57 (centrosomal protein 57)
- NDC80 (NDC80 kinetochore complex component)
- RRS1 (ribosome biogenesis regulator 1 homolog)
- NUDC (nuclear distribution C, dynein complex regulator)
- KIF22 (kinesin family member 22)
- CENPA (centromere protein A)
- CDCA8 (cell division cycle associated 8)
- A0A8I3PB01
- CCNB1 (cyclin B1)
- GEM (GTP binding protein overexpressed in skeletal muscle)
- LOC487020 (G2/mitotic-specific cyclin-B1-like)
- A0A8I3MVX6
- TERB1 (telomere repeat binding bouquet formation protein 1)
- CHMP4C (charged multivesicular body protein 4C)
- TERB2 (telomere repeat binding bouquet formation protein 2)
- INCENP (inner centromere protein)
- CENPE (centromere protein E)
